# auditory receptor cell

Organism: Danio rerio
Source: ZFIN single-gene phenotypes, by affected structure or process
Aspect: zebrafish anatomy

A mechanoreceptor cell located in the inner ear that is sensitive to auditory stimuli. The accessory sensory structures are arranged so that appropriate stimuli cause movement of the hair-like projections (stereocilia and kinocilia) which relay the information centrally in the nervous system.

Genes whose perturbation gives this phenotype (16):
- pi4kb (phosphatidylinositol 4-kinase, catalytic, beta): (mitochondrion swollen) pi4kb<zf3540/zf3540> ZDB-PUB-201229-18; (morphology) pi4kb<zf3540/zf3540> ZDB-PUB-201229-18
- ak2 (adenylate kinase 2): (decreased amount) ak2<hg14/hg14>; s356tTg ZDB-PUB-191116-6
- psmc3 (proteasome 26S subunit, ATPase 3): (kinocilium decreased length) WT + MO1-psmc3 ZDB-PUB-200606-26; (stereocilium decreased length) WT + MO1-psmc3 ZDB-PUB-200606-26
- tmc2a (transmembrane channel-like 2a): (cellular response to mechanical stimulus decreased magnitude) tmc2a<zf3403/zf3403> ZDB-PUB-210126-11; (cellular response to mechanical stimulus decreased magnitude) tmc2a<zf3403/zf3403>; idc1Tg ZDB-PUB-210126-11
- ush1c (Usher syndrome 1C): (kinocilium absent) ush1c<fh293/fh293> + MO1-ush1c ZDB-PUB-110719-25; (kinocilium bent) ush1c<fh293/fh293> ZDB-PUB-110719-25; (stereocilium bundle splayed) ush1c<fh293/fh293> ZDB-PUB-110719-25; 2 more
- dzip1 (DAZ interacting zinc finger protein 1): (kinocilium absent) dzip1<ts294e/ts294e> ZDB-PUB-110110-27
- dusp14 (dual specificity phosphatase 14): (decreased amount) AB + MO1-dusp14 ZDB-PUB-220412-8
- foxj1b (forkhead box J1b): (kinocilium decreased amount) foxj1b<tsu10Gt/tsu10Gt> + MO3-foxj1b ZDB-PUB-110110-27
- sox2 (SRY-box transcription factor 2): (decreased amount) sox2<x50/x50> (AB) ZDB-PUB-180123-5
- adcy1b (adenylate cyclase 1b): (decreased functionality) WT + MO1-adcy1b ZDB-PUB-140404-14
- myo6a (myosin VIa): (kinocilium shortened) AB + MO3-myo6a ZDB-PUB-220326-5; (kinocilium coiled) AB + MO3-myo6a ZDB-PUB-220326-5; (kinocilium bent) AB + MO3-myo6a ZDB-PUB-220326-5
- slc26a2 (solute carrier family 26 member 2): (stereocilium decreased amount) AB + MO1-slc26a2 ZDB-PUB-150917-4
- tmc1 (transmembrane channel-like 1): (cellular response to mechanical stimulus decreased magnitude) tmc1<zf3400/zf3400> ZDB-PUB-210126-11; (cellular response to mechanical stimulus decreased magnitude) tmc1<zf3401/zf3401>; idc1Tg ZDB-PUB-210126-11; (cellular response to mechanical stimulus decreased magnitude) tmc1<zf3401/zf3401> ZDB-PUB-210126-11
- myo7aa (myosin VIIAa): (stereocilium bundle splayed) myo7aa<tn4503/tn4503> (TU) ZDB-PUB-000831-2; (stereocilium bundle splayed) myo7aa<ty220/ty220> (TU) ZDB-PUB-000831-2; (stereocilium bundle splayed) myo7aa<tc320b/tc320b> (TU) ZDB-PUB-000831-2; 4 more
- cdh23 (cadherin related 23): (purinergic nucleotide receptor signaling pathway absent process) cdh23<zf4079/zf4079> (TU) ZDB-PUB-230814-46; (stereocilium bundle splayed) cdh23<nl9/+>; cdh23<tc317e/+> ZDB-PUB-121019-3; (purinergic nucleotide receptor signaling pathway absent process) cdh23<zf4078/zf4078> (TU) ZDB-PUB-230814-46; 1 more
- tmem132e (transmembrane protein 132E): (decreased functionality) TU + MO1-tmem132e ZDB-PUB-141022-7

Identifier: ZFA:0009121
Synonyms: auditory hair cell; auditory receptor cells
Parent terms: is a hair cell
